PMC6547541-13059 2019 1713 MOESM2 ESM.xlsx-PageRank UP-Unnamed 9
Homo sapiens, Enrichr library Rummagene signatures

Study: PMC6547541
Set type: gene sets mined from supplementary tables of open-access papers
Resource: https://rummagene.com/

Labelled up (165):
ABCA2, ACTC1, APOE, ARHGAP22, ARNT2, ASCL1, BEX1, BEX2, BMP8A, BMP8B, C8A, CAND2, CBX2, CCBE1, CCNQ, CDCA7L, CDK4, CELF3, CELF4, CELF6, CIITA, CLPP, CNTN1, COL3A1, COMMD9,
CREB3, CRYM, CTDP1, CTSH, DBP, DDR2, DDX1, DDX19B, DKC1, DLL4, DUSP26, EAPP, EDNRB, ELOB, ENG, F2R, FGF7, FOXP2, FOXP4, FZD8, GMNN, GRB7, HAND2, HAX1, HEY1,
HIVEP3, HLF, HLX, HNF4G, HSF2, HSPA5, HYAL2, INS, INSM1, KLF9, LARP1, LDB2, LGALS9, LGALS9B, LGALS9C, LSM7, MAGEL2, MAP2K5, MAPK8IP1, MAPRE3, MED19, MEF2C, MEIS3, MEIS3P1, MEIS3P2,
MESP2, MLXIPL, MTPAP, MYT1, NANOS1, NCK2, NDN, NDUFA13, NEUROD1, NGDN, NGF, NKX2-2, NOVA1, NPAS3, NPM1, NR0B1, NR6A1, NRARP, NUP93, OSR2, PAX6, PCBP3, PF4, PF4V1, PFDN5,
PHB2, PHF1, PHGDH, PIK3R2, POLR1C, POLR2I, POU2F3, PPP1CA, PRKACA, PRKD1, PRR16, PSMB5, PSMC2, PSME1, PTGIS, RAB26, RFX8, RGMA, RIPPLY2, RORB, RPS6KA5, SERPINE2, SLC38A3, SLIT3, SNAI2,
SOX12, SRF, SRY, SSBP3, SSBP4, STK40, SUSD4, TAF9, TAGLN3, TBL1X, TBL1Y, TCEAL1, TCF21, TCF24, TCF7, TEAD3, THRSP, TLE2, TLR4, TMSB4X, TRIM6, TRIP6, TSHZ1, TSPYL2, TWIST1,
TXK, TXN, USP2, VGLL3, VWC2L, YBX1, ZCCHC12, ZCCHC18, ZFHX4, ZFP36L2, ZNF394, ZNF414, ZNF418, ZNF688, ZNF697
